Regulator (lncRNA or gene): lncRNA-AC078883.3
Species: Homo sapiens
Database: LncTarD

Positively regulated targets (1):
- PTEN (phosphatase and tensin homolog): Non-small cell lung cancer, ceRNA(miR-19a), chemoresistance(-); PMID 31111480
